GO term: sphingolipid delta-4 desaturase activity
Species: Xenopus laevis
Database: Gene Ontology annotations
Description: Catalysis of the reaction: an N-acylsphinganine + 2 Fe(II)-[cytochrome b5] + O2 + 2 H+ = an N-acylsphing-4-enine + 2 Fe(III)-[cytochrome b5] + 2 H2O.
Identifier: GO:0042284
Synonyms: delta-4 sphingolipid desaturase activity
Parent terms: is a oxidoreductase activity, acting on paired donors, with oxidation of a pair of donors resulting in the reduction of molecular oxygen to two molecules of water
Aspect: molecular function
Evidence codes: IEA electronic annotation

Genes annotated directly: enables, IEA (5):
- degs1.L (delta(4)-desaturase, sphingolipid 1 L homeolog)
- degs1.S (delta(4)-desaturase, sphingolipid 1 S homeolog)
- degs2.L (delta(4)-desaturase, sphingolipid 2 L homeolog)
- degs3.L (degenerative spermatocyte homolog 3, lipid desaturase L homeolog)
- degs3.S (degenerative spermatocyte homolog 3, lipid desaturase S homeolog)
